GUG codon-amino acid adaptor activity
Drosophila melanogaster, Gene Ontology annotations

A triplet codon-amino acid adaptor activity that recognizes a GUG codon.

Identifier: GO:0033452
Synonyms: GTG codon-amino acid adaptor activity
Parent terms: is a triplet codon-amino acid adaptor activity
Aspect: molecular function
Evidence codes: ISM sequence model

Genes annotated directly (7):
- tRNA:Val-CAC-1-1 (transfer RNA:Valine-CAC 1-1): enables, ISM PMID:26673694
- tRNA:Val-CAC-2-1 (transfer RNA:Valine-CAC 2-1): enables, ISM PMID:26673694
- tRNA:Val-CAC-2-2 (transfer RNA:Valine-CAC 2-2): enables, ISM PMID:26673694
- tRNA:Val-CAC-2-3 (transfer RNA:Valine-CAC 2-3): enables, ISM PMID:26673694
- tRNA:Val-CAC-2-4 (transfer RNA:Valine-CAC 2-4): enables, ISM PMID:26673694
- tRNA:Val-CAC-2-5 (transfer RNA:Valine-CAC 2-5): enables, ISM PMID:26673694
- tRNA:Val-CAC-2-6 (transfer RNA:Valine-CAC 2-6): enables, ISM PMID:26673694
